Isomerism (Body)
Homo sapiens, Harmonizome dataset DisGeNET Gene-Disease Associations

Link: https://www.disgenet.org/browser/0/1/0/C4554010
Set type: disease
Association: gene-disease associations curated from genetic association studies
Measurement: genetic association by data aggregation from genome-wide association and other genetic association studies

Genes (8):
FANCB, CITED2, EFNA5, C2, ZIC3, DUT, ALB, TBX5
